Organism: Dictyostelium discoideum
Source: Gene Ontology annotations
Aspect: biological process
Evidence codes: IGI genetic interaction; IMP mutant phenotype

Genes annotated directly (8):
- gbpC (DEP domain-containing protein): acts upstream of or within, IMP PMID:19346484
- gcA (guanylyl cyclase): acts upstream of or within, IGI with sgcA PMID:19346484
- gefA (Ras guanine nucleotide exchange factor): acts upstream of or within, IMP PMID:26012633
- piaA (cytosolic regulator of adenylate cyclase): acts upstream of or within, IMP PMID:26012633
- pikB (phosphatidylinositol-4,5-diphosphate 3-kinase): acts upstream of or within, IMP PMID:19346484
- pkgB (SGK family protein kinase): acts upstream of or within, IMP PMID:26012633
- rasC (Ras GTPase): acts upstream of or within, IMP PMID:26012633
- sgcA (guanylyl cyclase): acts upstream of or within, IGI with gcA PMID:19346484

GO term: response to electrical stimulus
Any process that results in a change in state or activity of a cell or an organism (in terms of movement, secretion, enzyme production, gene expression, etc.) as a result of an electrical stimulus.
Identifier: GO:0051602
Parent terms: is a response to abiotic stimulus
